Compound: zidovudine
Species: Homo sapiens
Database: DrugCentral

Targets (4):
- DTYMK (deoxythymidylate kinase): pKi 4.55; kinase
- SIGMAR1 (sigma receptor chaperone 1): pKi 4; membrane receptor
- HTR2A (5-hydroxytryptamine receptor 2A): pIC50 5.51; gpcr
- TK1 (thymidine kinase 1): pKi 5.54; kinase
